Organism: Homo sapiens
Source: TFLink, small- and large-scale evidence

Targets (1):
CASP3

Transcription factor: PHF10 (PHD finger protein 10)
